# ERF (ETS2 repressor factor)

Organism: Homo sapiens
Source: ChEA3, GTEx co-expression library
Content: the 300 genes whose expression follows the factor's most closely across GTEx samples

Co-expressed genes (300):
CSRNP1 VPS50 SERTAD3 RASSF1 JUND ARID5A PLK3 NKAPD1 KDM6B VTA1 OLA1 AGGF1 KAT14 RARA GNAI2 SLC25A46 CRTC2 SNORD10 GRSF1 SPRYD7 OGFR CCDC9 MKKS BCORL1 KLF2
RRN3P2 DDX1 POFUT2 UCHL5 LTAP1 NINJ1 PBX2 RANBP6 RELA FBXW4P1 PPP1R18 SEMA3F-AS1 PLEKHG2 ZFYVE9 BRCC3 FLT3LG SCRN3 GFM1 BCL3 NXT1 FBXO45 PHF12 ZFP3 GUF1 ARV1
SNORA70 CEP20 LMBRD2 ZC3H8 NFKBID ZNF394 NARS1 FKBP3 OPA1 SNORD35B ANKRD46 PRKD2 NIF3L1 CCNL1 CARD19 FERRY3 CCDC43 MRPS35 ING1 ERAL1 YJU2B ZYX ELL GTPBP1 CLK3
LRPPRC HUS1B C5orf22 INE1 PSMD14 STARD7 EMD VDAC1 ZNF41 SUCLA2 PLAUR TLE3 ZNF772 DDAH2 CNOT7 CPNE1 CIPC PXN-AS1 DCLRE1A JOSD1 PDIK1L MRPS17 CSNK2A1 MTRES1 MAP3K11
MSN MRPL27 KLHDC10 TMEM234 TGIF2 TTLL3 FAN1 MRS2 GNRHR2 LYRM7 MTX2 HBS1L TSN ELP3 TGFB1 ZBTB48 CMTM3 SAMD4B IMMP1L MRPL35 CUL2 GPHN COX16 MED15 DENND3
UBE2K LRRC47 SLC15A3 ARMC1 LRP5L RMND5A UBE2QL1 EMP3 COA6 GADD45B KIF1B POU5F1P3 ERICH1 ASNSD1 STX5 XTBD1 PER1 NKIRAS1 NTPCR DIS3L LYRM2 KIFBP EXD2 CAMSAP1 TUBGCP4
PEX12 MYADM RTCA PPP3CB TOMM70 NAA30 L2HGDH RAB20 USP36 TMEM161B-DT MRPS33 MRPL19 ARAP1-AS2 C5AR1 NRM BTF3L4 ASF1A FCHSD1 SBNO2 ACTR6 JUNB PSMD1 SCN1B CLCN4 MBLAC2
PSMB5 RPAP2 STAU2 EIF3J RYBP PPID THAP10 SMIM13 TFE3 GIN1 STING1 SIPA1 CRKL PPP1R15A TRIM23 DNAJC28 VAPB PML RNF20 VBP1 LINC01719 RIPK2 MRPS30 AP5M1 AASDHPPT
H2AC20 DENR COPS7A BRMS1L NCKAP5L DBNDD1 DHX34 HINT3 PRR14 METTL2B NUMB TNFRSF1B RAB43 AGPAT3 FBXL17 TVP23C GNPAT CHSY1 MRPL1 MAPK7 GLA MATN1-AS1 CCDC25 HDAC7 RIN3
THBS3 CDC42SE1 UBE3A EML3 DOCK5 ZNFX1 UQCC6 ZSWIM6 PDPK1 MRFAP1L1 OTUD6B-AS1 MAP3K3 TSLIG3B LMBR1L CACNA2D4 CUL5 AKAP17A COPS4 XRCC3 OSM BTBD19 GNB2 CHD1 TSFM ZBED8L
CISD1 ELF4 MTIF2 UBE3C DNAJC7 NLRP3 GTPBP10 BTRC NEURL1 POLR3F TSPYL1 CLOCK FXYD5 MNT KIF21A MICA EEF1A2 RAB2A GFM2 CORO7 TREM1 MRPL50 CCDC159 LCP2 PEX11B
ZYG11B RBFOX1 WIPF1 VDAC3 RNASEK HCAR3 SRR ARHGDIA SDHAF4 NDUFC2 MAPK9 MICU2 DUSP1 ZNF774 UBE2D4 SNORD35A MAPT ZNF285 EIF4A2 CD7 NUDCD3 HLA-B ATXN7L3B AMIGO1 ACYP2
